# GOBP_PROTEIN_K63_LINKED_UBIQUITINATION

Organism: Homo sapiens
Source: MSigDB 2026.2.Hs, GO biological process

protein K63-linked ubiquitination

Members (87):
UBE2N, SKP2, IL17RA, CBLB, RNF186, RNF5, RNF115, TRAF6, STUB1, UBE2S, TRAF3IP2, PARP10, RNF4, IL17F, UBE2O, TRIM31, TRIM8, KCTD10, PRKN, WWP2, TRIM22, RNF152, ZNF598, PTPN22, UBE2E2,
UBE2V1, PELI3, BIRC2, UBE2T, AKTIP, IL17C, IL17RE, SASH1, BFAR, IL17A, MIR138-1, KCMF1, NBN, XIAP, RNF39, TRIM69, TRIM65, NOD2, IL25, TRIM32, TRIM3, DDX3X, RNF135, MUL1, CEP63,
RBX1, ZFP91, CBL, ARIH2, TRAF2, MAGEL2, CDKN2A, UBE2E3, UBR2, RNF213, PELI1, PRPF19, RNF126, TRIM21, RIPK2, UBE2D4, IL17RC, PELI2, ARRDC4, UBE2G1, UBE2V2, PLAA, UBE2B, TRIM27, IL17B,
ITCH, TRIM5, MARCHF5, TRIM56, CUL3, RNF168, NEDD4, GPS2, RNF167, RNF8, IL17RB, HLTF

Exact source: GO:0070534
